Organism: Homo sapiens
Source: Enrichr library Rare Diseases AutoRIF ARCHS4 Predictions
Set type: genes associated with a disease
Resource: https://amp.pharm.mssm.edu/geneshot/

Genes (200):
ABCC1, ACIN1, ACOX2, ACTN4, ACTR2, ACTR3, ADAM9, AKT1S1, ANKRD52, ANXA11, ANXA6, APH1A, ARCN1, ASXL1, ATF5, ATXN2L, BLTP2, C11orf24, C1R, C1S, C2, CALR, CALU, CAPN2, CAPNS1,
CAPZB, CAST, CERS2, CFB, CFH, CHMP4B, CHPF2, CLPTM1, CMTR1, CNOT1, COLGALT1, COPA, COPG1, CREB3L2, CTSZ, DDX42, DHX38, DIAPH1, DLST, DNM2, EHD4, EIF3B, EIF4G1, ESYT1, ETF1,
FAM120A, FGA, FGB, FGL1, FLII, FN1, FURIN, GAK, GALNT2, GANAB, GARS1, GCN1, GRN, H6PD, HDLBP, HEXB, HLA-DQB1, HMGCS2, HMGXB3, HNRNPUL1, HPX, IL13RA1, ILRUN, INF2, INPPL1,
ISY1-RAB43, ITGB1, KDELR2, KDM5C, KHNYN, KIAA2013, LAMC1, LAMP1, LAP3, LASP1, LIMA1, LMAN1, LMNA, LRRC59, MAN2B1, MAPKAPK2, MED15, MGAT1, MGAT4B, MOGS, MVP, MYH9, MYO1C, MYO1E, MYOF,
NAGLU, NFKB2, NIBAN2, NOMO1, NOMO2, NOP14, NOP9, NPLOC4, NR1H4, NUCB1, OSBP, OSMR, P4HB, PARP4, PCK2, PDCD1LG2, PDIA3, PI4K2B, PICALM, PIEZO1, PLCB3, PLOD1, PLOD3, PLXNB2, POFUT1,
POM121, PPIB, PPP6R1, PRKCSH, PRPF19, PRPF8, PTBP1, PTPN1, PVR, PXDC1, RAB35, RAB5C, RAD23B, RELB, RHOA, RNPEP, RPN1, RPS6KA4, RRBP1, RUSF1, SDF4, SEC16A, SEC24A, SEC24C, SEC24D,
SEC31A, SEC61A1, SELENOP, SEPHS2, SEPTIN9, SHC1, SKIC2, SLC39A14, SLC39A7, SLC4A2, SMG5, SMLR1, SND1, SNX9, SQSTM1, SRPRA, SRXN1, STEAP3, SUPT6H, SURF4, SYVN1, SZRD1, TBC1D2B, TGOLN2, TICAM1,
TJP2, TLN1, TMBIM1, TMED9, TMEM214, TNIP1, TNS3, TPCN1, TPM4, TRAM1, TRAM2, TRAPPC10, TRIP12, U2AF2, UBD, UBE2Z, UBE3C, UBR4, UGGT1, UPF1, VTN, WDR1, XAB2, ZDHHC5, ZFP91

Gene set: Scholte syndrome
